Transcription factor: ERG (ETS transcription factor ERG) (part 4 of 11)
Species: Homo sapiens
Database: UniBind robust binding sites
Method: ChIP-seq peaks with a well-placed motif match, within 1000 bases of a transcription start site; from most of the collection's experiments

Genes with a site, most supported first, continued:
AC005920.3, TOM1L1, MMD, LINC02875, LIMD2, AMZ2P1, NHERF1, ENSG00000266036, MIR3615, ARMC7, TMEM94, AC087749.2, UNK, AC087289.5, MFSD11, SRSF2, TMC6, C1QTNF1, RNF213, CEP131, ENSG00000289182, AP001178.1, ZBTB14, PPP4R1, ZNF519,
NPC1, TTC39C, B4GALT6, ENSG00000267583, KATNAL2, SMAD4, ENSG00000289868, MEX3C, TCF4, PWWP3A, DAZAP1, CSNK1G2, PLEKHJ1, SF3A2, TLE5, MIR7-3HG, MLLT1, GTF2F1, MIR6790, ENSG00000214347, TYK2, PDE4A, ZNF69, FARSA, AC011446.3,
MISP3, DDX39A, CYP4F11, HSH2D, MYO9B, HAUS8, HOMER3, ENSG00000269019, SLC25A42, SUGP1, MAU2, LPAR2, GMIP, ZNF493, ZNF91, ZNF507, KCTD15, ZNF792, GAPDHS, IGFLR1, AC005625.1, DYRK1B, FBL, EGLN2, ERFL,
ZNF233, BCL3, VASP, MYPOP, TMEM160, MIR3190, SELENOW, RPL13A, IL4I1, POLD1, LINC01530, ZNF577, ZNF649-AS1, LOC137778871, LOC122539214, ZNF600, ZNF320, ZNF321P, ZNF580, ZIK1, ADI1, LOC124907725, RDH14, YPEL5, QPCT,
AC009229.2, SOS1, BCL11A, B3GNT2, MDH1, WDPCP, UGP2, ENSG00000288932, SERTAD2, ANTXR1, KCMF1, ENSG00000290085, RETSAT, ELMOD3, STARD7, ENSG00000204685, ARID5A, EIF5B, TBC1D8, TBC1D8-AS1, CREG2, ENSG00000234177, MTLN, AC017002.6, EN1,
PTPN18, PLEKHB2, ACVR2A, KIF5C, RIF1, RPRM, GAD1, AC007405.2, METTL8, PLEKHA3, UBE2E3, ENSG00000236153, ENSG00000260742, DNAJC10, AC064836.3, BMPR2, CCNYL1, MREG, TMBIM1, ACSL3, INPP5D, LRRFIP1, HDAC4-AS1, DNAAF9, CHGB,
MKKS, RBBP9, RIN2, CD93, NINL, COMMD7, ENSG00000285382, PXMP4, ITCH, ENSG00000289720, MMP24OS, PPP1R16B, SACK1D, MAFB, LPIN3, ZNF334, CSE1L, CSE1L-DT, NELFCD, ENSG00000285091, ENSG00000130703, DIDO1, GID8, YTHDF1, PPDPF,
DNAJC5, NRIP1, ENSG00000223799, IL10RB, ENSG00000227702, UMODL1-AS1, ENSG00000289421, ENSG00000289511, SEPTIN5, TANGO2, ZNF74, CRKL, CRYBB2, ENSG00000230051, ZMAT5, UQCR10, PES1, SMTN, YWHAH-AS1, Z95114.4, AL022313.2, RAC2, PLA2G6, SUN2, PDGFB,
CYB5R3, ARFGAP3, PRR5-ARHGAP8, MIR3667HG, TRABD, MAPK12, CHKB, CHKB-DT, RPL23AP82, RABL2B, ITPR1, TAMM41, HDAC11, HDAC11-AS1, EOMES, RBMS3-AS3, CRTAP, GOLGA4-AS1, LOC105377035, SLC25A38, AC104850.2, EIF1B, ENTPD3-AS1, ZNF619, SS18L2,
SNRK, C3orf86P, LIMD1, LRRC2, ENSG00000228350, RHOA, TCTA, ENSG00000290318, UQCC5, NEK4, APPL1, HESX1, MIR1284, EIF4E3, AC134508.2, ENSG00000163602, ST3GAL6, ENSG00000239445, ENSG00000242759, DUBR, BBX, PLCXD2, ZBTB20, ENSG00000288896, SEMA5B,
ACAD9, TMCC1, ACP3, DNAJC13, CDV3, PIK3CB, SLC25A36, ZBTB38, PLS1, HPS3, WWTR1, WWTR1-AS1, SIAH2, ENSG00000289005, ENSG00000206120, PHC3, DCUN1D1, YEATS2, MIR1224, APOD, NRROS, ENSG00000288990, CTBP1-DT, TACC3, POLN,
HAUS3, ENSG00000290263, HTT, STX18, STX18-AS1, STK32B, KIAA0232, TADA2B, CFAP184, SLC2A9, CPEB2, ARAP2-AS1, RHOH, SRD5A3-AS1, TMEM165, AC009570.1, COX18, BTC, LIN54, HSD17B11, FAM13A, MMRN1, CCSER1, LEF1-AS1, CCNA2,
BLTP1, JADE1, ENSG00000286320, GUCY1B1, NAF1, DDX60L, CLCN3, SAP30, WWC2, WWC2-AS2, AC099343.2, MTMR12, AMACR, ENSG00000289791, ZBTB35, MRPS30, EMB, PDE4D-AS1, CDK7, GTF2H2C, ENC1, CERT1, POLK, TENT2, ENSG00000289462,
MEF2C, MIR2277, ENSG00000287180, RHOBTB3, AC008840.1, ALDH7A1, LMNB1, LMNB1-DT, CHSY3, VDAC1, AC008608.2, PPP2CA, MIR3661, ENSG00000270177, ENSG00000272772, UBE2B, ENSG00000273345, JADE2, PCBD2, ENSG00000279799, MACROH2A1, CTNNA1, CTNNA1-AS1, MATR3, NRG2,
PURA, RELL2, AC005740.4, PCDH12, CYFIP2, ENSG00000253653, ENSG00000279204, ENSG00000249738, BOD1, LINC01411, CLTB, TSPAN17, DBN1, PDLIM7, PHYKPL, ZNF354B, RUFY1, SQSTM1, RNF130, MAPK9-DT, SERPINB6, LINC01011, LYRM4-AS1, RANBP9, MCUR1,
NUP153, ENSG00000272269, AL512380.2, LOC105374971, TDP2, ACOT13, CMAHP, H2BC5, BTN2A1, HCG11, LOC105374988, H4C9, ENSG00000290032, TUBB, HLA-B, ENSG00000228432, AL671883.3, C6orf47, ABHD16A, HMGA1, ILRUN, ILRUN-AS1, ZNF76, PPARD, PTK7,
TTBK1, CDC5L, MCM3, FBXO9, LOC128031835, KIAA1586, LMBRD1, B3GAT2, PRSS35, SYNCRIP, ENSG00000271793, PDSS2, SEC63, ENSG00000272476, ROS1, DCBLD1, HEY2, LAMA2, SAMD3, PDE7B-AS1, HECA, PHACTR2, ADGB, ULBP2, ACAT2,
SOD2-OT1, TNRC18, KDELR2, POLR1F, TOMM7, ENSG00000286703, OSBPL3, HOXA10, ZNRF2, STARD3NL, ZMIZ2, UPP1, ZPBP, ENSG00000287521, PHKG1, ABHD11, METTL27, EIF4H, AC211433.2, POR, YWHAG, STEAP4, PPP1R9A, SH2B2, SMIM30,
ENSG00000289630, GCC1, CCDC136, ATP6V1F, FLNC-AS1, KIAA1549, AC083880.1, AC005229.4, LOC728743, GIMAP6, NOS3, PRKAG2-AS2, ENSG00000239911, ZNF596, ENSG00000223508, AC004908.2, AGPAT5, ENSG00000249898, GS1-24F4.2, XKR5, FDFT1, LONRF1, NUDT18, BMP1, LOC105379321,
TNFRSF10D, TNFRSF10A, TNFRSF10A-DT, DOCK5, KIF13B, ENSG00000290028, CEBPD, SNAI2, ENSG00000288761, AC064807.2, EYA1, RDH10, LOC124901966, FABP5, ENSG00000254027, RBIS, OTUD6B, OTUD6B-AS1, LAPTM4B, ATP6V1C1, AP003550.1, ENSG00000253477, ENSG00000253582, SQLE, SQLE-DT,
TRIB1, PCAT2, LOC124902026, PTK2, KANK1, SPATA6L, AK3, PLGRKT, DENND4C, DNAI1, FAM219A, SIGMAR1, ENSG00000288583, SHB, ALDH1B1, ENSG00000291061, ENSG00000236816, PTAR1, RFK, LINC02872, DAPK1, SPIN1, SEMA4D, SYK, SLC35D2,
PRXL2C, SLC44A1, FKTN, FKTN-AS1, ECPAS, ENSG00000225513, GSN-AS1, DAB2IP, ZBTB34, ENSG00000234705, MED22, RPL7A, SURF1, SURF2, TMEM250, AGPAT2, TMEM141, ENSG00000272896, EHMT1, ARRDC1-AS1, STS, PUDP, MIR4767, CXorf38, UXT,
UXT-AS1, CCDC22, ENSG00000230216, AR, YIPF6, ENSG00000289038, TAF9B, ENSG00000288597, TMSB15B, ENSG00000231728, RPL39, LOC107985694, MCTS1, C1GALT1C1, LOC105373334, FIRRE, EOLA1-DT, EOLA1, ENSG00000241489, ABCD1, ARHGAP4, IRAK1, MIR718, DDX3Y, MTND2P28,
MTND1P23, AL645608.1, AGRN, AL162741.1, SKI, LOC124903824, PEX10, GFOD3P, KLHL21, TMEM201, KIAA2013, CASP9, LOC107985101, PITHD1, ELOA-AS1, HMGCL, AL445648.1, PTPRU, LOC128031832, TMEM39B, LSM10, LINC02811, RLF, ZFP69B, ENSG00000272145,
TIE1, AL139289.3, DPH2, PLK3, BTF3L4, IFT25, PATJ, ENSG00000271200, ALG6, ENSG00000288804, PDE4B, GADD45A, PKN2, PKN2-AS1, CDC14A, ENSG00000226822, HENMT1, AL160171.1, KCNC4, KCNC4-DT, DENND2D, CTTNBP2NL, LRIG2, LRIG2-DT, MAGI3,
IGSF3, RNVU1-15, NBPF12, NBPF11, RNVU1-27, BOLA1, ADAMTSL4, MIR4257, GOLPH3L, RFX5, RFX5-AS1, SLC27A3, AL358472.4, NUP210L, ENSG00000203761, LOC124904686, UAP1, SFT2D2, SLC19A2, Z99572.1, RASAL2, RASAL2-AS1, ENSG00000273062, ENSG00000230124, NIBAN1,
RNF2, ZBTB41, ENSG00000290127, INAVA, PPP1R12B, ATP2B4, TMCC2, RASSF5, MAPKAPK2, TRAF5, RPS6KC1, DNAH14, H3-3A, ENSG00000270598, LIN9, ZNF678, RNA5SP18, CCSAP, FAM89A, NTPCR, ENSG00000289377, ERO1B, OPN3, CHML, AL133390.1,
SDCCAG8, CEP170, LARP4B-DT, TASOR2, USP6NL, OPTN, ENSG00000289266, KIAA1217, SVIL-AS1, LOC105376473, SVIL, ZEB1, ZEB1-AS1, ENSG00000230555, WASHC2C, ENSG00000290460, LOC124902439, SLC25A16, DNAJB12, MICU1, DNAJC9, DNAJC9-AS1, ZCCHC24, RNLS, ENSG00000289952,
PANK1, KIF20B, AL157400.3, PCGF5, ALDH18A1, BLNK, LCOR, OLMALINC, ENSG00000289301, SFXN3, NT5C2, MXI1, ADRA2A, GPAM, HABP2, CASP7, MKI67, C10orf143, CYP2E1, AC136475.5, SLC25A22, PANO1, RHOG, STIM1, STIM1-AS1,
PPFIBP2, SBF2, PSMA1, ENSG00000279266, C11orf91, FJX1, F2, DDB2, FNBP4, PLAAT3, BAD, GPR137, LINC02724, NEAT1, LTBP3, OVOL1-AS1, FOSL1, C11orf68, BRMS1, RBM14, RBM14-RBM4, RHOD, CLCF1, ENSG00000256514, ALDH3B2,
ENSG00000289908, CHKA, ENSG00000255236, KRTAP5-14P, ALG1L9P, PDE2A-AS1, P2RY6, RAB6A, AP002770.1, PGM2L1, AP001085.1, MIR548AL, KLHL35, EMSY, CFAP300, WTAPP1, ENSG00000287245, ARHGAP20, ZW10, LOC107984399, ENSG00000255045, FLI1, IGSF9B, JAM3, PARP11,
ENSG00000242444, SCNN1A, ENSG00000255966, PTMS, FAM66C, CREBL2, ATF7IP, ENSG00000244573, ENSG00000290040, H2AJ, WBP11, C12orf60, AEBP2, FAR2-AS1, DNM1L, TMEM117, AC121338.2, TMEM106C, ENSG00000279840, CCDC184, FKBP11, LARP4, DIP2B, TNS2-AS1, CISTR,
ENSG00000289154, PDE1B, ENSG00000285528, BAZ2A, NEMP1, AC137834.2, GIHCG, SLC16A7, SRGAP1, TBC1D30, MSRB3, RAB3IP-DT, TPH2, ZDHHC17, NAV3, ENSG00000279939, LOC105369908, RN7SKP11, NFYB, C12orf75, TMEM263-DT, ENSG00000258072, ENSG00000257221, PHETA1, LINC02356,
OAS1, MAP1LC3B2, FBXO21, BICDL1, CABP1-DT, CLIP1, HIP1R, CDK2AP1, NCOR2, ENSG00000279650, AC138466.1, LINC02361, ENSG00000279704, MPHOSPH8, SAP18, LOC124900339, FGF9, ENSG00000289860, LOC105370122, UBL3, FRY, PDS5B, ENOX1, AL162713.2, AL162713.1,
RCBTB2, AL157813.1, ENSG00000287599, ENSG00000289900, RCBTB1, DLEU2, RBM26, RBM26-AS1, FARP1, FGF14-IT1, FGF14-AS2, FITM1, LTB4R, ENSG00000258655, NEMF, GNG2, TOMM20L, ENSG00000258658, HIF1A, ENSG00000258777, SPTB, PALS1, TMEM229B, SUSD6, MAP3K9-DT,
AC004825.2, ACOT6, LINC02288, POMT2, GSTZ1, AL136040.2, NRDE2, PPP4R3A, CCNK, CYP46A1, LINC00523, ENSG00000258404, DYNC1H1, ENSG00000289917, AL583722.2, UBE3A, FMN1, CDIN1, MEIS2, BMF, C15orf62, OIP5-AS1, LOC105370792, WDR76, ENSG00000259235,
TRPM7, LOC128092252, LYSMD2, MYO5A, ENSG00000273721, ZNF609, PLEKHO2, ENSG00000249240, RNU5A-1, ITGA11, MYO9A, SENP8, CD276, SEMA7A, MPI, SCAMP5, SIN3A, UBE2Q2, ISL2, SCAPER, PEAK1, ENSG00000259609, HAPLN3, ENSG00000279708, ARPIN,
ARPIN-AP3S2, IQGAP1, NR2F2, LUNAR1, ENSG00000259341, AXIN1, PGAP6, RPL23AP5, RAB40C, UNKL, MLST8, ATP6V0C, ENSG00000259784, TNFRSF12A, CLDN6, ZNF205, RMI2, LOC105371083, TXNDC11, SNX29, NPIPB2, COQ7, COQ7-DT, AC005632.3, TNRC6A,
SPNS1, ENSG00000261067, KIF22, LOC112694756, SEPHS2, ORAI3, ENSG00000261487, KRABD5, LOC105371240, NUP93, NUP93-DT, TK2, FBXL8, CARMIL2, ACD, PARD6A, ENSG00000260914, ENSG00000291051, KLHL36, USP10, ABR, YWHAE, ENSG00000279040, SRR, PAFAH1B1,
RAP1GAP2-AS1, DHX33, ENSG00000262099, SLC16A13, PLSCR3, TNFSF12, TNFSF12-TNFSF13, CYB5D1, VAMP2, USP43, AC118755.2, PMP22, LOC124903931, ENSG00000279660, TRIM16, RAI1, EPN2, MYO18A, ENSG00000264148, ENSG00000266865, LOC107984974, ENSG00000265574, AC079336.4, ENSG00000279781, GAS2L2,
LOC100287808, PCGF2, ORMDL3, LRRC3C, AC090844.2, KRT15, FKBP10, CAVIN1, ENSG00000267340, ATXN7L3, GRN, ENSG00000263293, HOXB7, PRAC2, ENSG00000273750, ENSG00000277542, MIR3185, ATP5MC1, ABI3, GNGT2, ITGA3, DGKE, AC015813.1, DYNLL2, DYNLL2-DT,
RNFT1, RNFT1-DT, MARCHF10-AS1, PRR29, ABCA5, KCNJ2, KCNJ2-AS1, CDC42EP4, GPRC5C, ERLN, MIR4738, CYGB, ST6GALNAC2, LOC105274304, MGAT5B, GAA, FAAP100, AC129510.1, FN3K, QTGAL, SMCHD1, CBX3P2, ENSG00000262001, ENSG00000266149, IMPA2,
ANKRD20A5P, CYP4F35P, TTC39C-AS1, SETBP1, SIGLEC15, ENSG00000286583, DYM, PMAIP1, ENSG00000264845, CTDP1, CTDP1-DT, AC068473.5, ADNP2, BSG, RNF126, AC004156.1, R3HDM4, ATP5F1D, REXO1, IZUMO4, MOB3A, MIR6789, LINC01775, SH3GL1, SLC25A23,
TNFSF9, SH2D3A, STXBP2, AC008763.1, MAP2K7, AC010336.1, KANK3, LDLR, KANK2, ZNF439, TNPO2, LYL1, ENSG00000267598, ADGRE2, ENSG00000225067, NWD1, PLVAP, MIR3188, ZNF93, ZNF675, PLEKHF1, ENSG00000269303, RBM42, WDR62, CAPNS1,
ZFP82, ZNF345, ENSG00000291239, AC011455.1, SAMD4B, AC011445.2, B9D2, PCAT19, GSK3A, ENSG00000279539, CIC, BLOC1S3, POLR1G, EML2, FBXO46, SIX5, PNMA8C, AC008622.2, DBP, SEC1P, SNRNP70, FCGRT, FUZ, ZNF473CR, ZNF473-AS1,
ZNF350, ZNF841, ZNF836, ENSG00000267827, AC010320.1, ENSG00000291131, ZNF761, TPM3P9, ZNF772, ENSG00000268163, ENSG00000268266, KCNS3, TTC32, ENSG00000271991, EFR3B, XDH, STRN, ENSG00000227028, SOCS5, ENSG00000222005, EPCAM, MSH2, MSH6, PPP1R21, ENSG00000272663,
CIMIP6, ENSG00000212978, DEMA1, AC012368.1, ARHGAP25, NFU1, PRADC1, AC073046.1, MOB1A, TTC31, CCDC142, LOC124900516, CHST10, ACOXL-AS1, ENSG00000226856, TFCP2L1, AC012508.1, AC012508.2, POLR2D, LINC03124, EPC2, ARL6IP6, PRPF40A, WDSUB1, CD302,
AC009961.4, COBLL1, DCAF17, WIPF1, ATF2, MIR933, AC096649.1, TFPI, NAB1, SLC39A10, STRADB, TRAK2, ICA1L, KANSL1L, LINC01963, MARCHF4, BCS1L, ZNF142, DNAJB2, OBSL1, INHA, CT75, MRPL44, ENSG00000237126, D2HGDH,
SIRPB2, LOC100289473, PTPRA, RASSF2, PCNA, TMX4, ENSG00000229766, ANKEF1, AL158042.1, AL161938.1, BTBD3, KAT14, PET117, KIZ, ENTPD6, MAPRE1, SNORA71E, LINC01260, ELMO2, CEBPB, CEBPB-AS1, RIPOR3-AS1, ZNF217, MIMS2, ENSG00000176659,
SLCO4A1, AL117379.1, MIR124-3, FLJ16779, ANKRD20A11P, RBM11, ABCC13, GRIK1-AS3, IFNGR2, DONSON, DOP1B, HLCS-AS1, ERG, ENSG00000205622, AP001625.2, PDE9A, AP001046.1, LINC01679, ITGB2, ADARB1, TMEM121B, LINC01664, SEPT5-GP1BB, LINC00896, AC007731.3,
TMEM191A, ENSG00000284630, MAPK1, LOC124905170, RSPH14, NF2, PATZ1, PRR14L, YWHAH, Z82244.1, MYH9-DT, IFT27, C1QTNF6, MICALL1, RBX1, L3MBTL2, TTLL1, PARVB, PPARA, CR559946.1, ARSA, ENSG00000289244, CRBN, ITPR1-DT, GHRLOS,
MRPS25, CMTM8, AC097639.1, CLASP2, LRRFIP2, ENSG00000290046, VILL, MYD88, XYLB, VIPR1, CCDC13, ENSG00000236869, ZNF502, CLEC3B, ENSG00000164053, AC134772.1, NDUFAF3, MIR191, TUSC2, AC096920.1, DCAF1, RAD54L2, PCBP4, AC097358.2, CPOX,
NXPE3, NFKBIZ, IFT57, ZDHHC23, AC128687.2, ADPRH, ENSG00000272967, STXBP5L, ALG1L1P, KLF15, ZXDC, MBD4, IFT122, ENSG00000288585, ATP1B3, ENSG00000279320, IL12A-AS1, SEC62, FHL1P1, PLD1, GNB4, RPL29P34, FGF12, ENSG00000260261, PIGX,
CEP19, ENSG00000248564, PCGF3, SLC26A1, ENSG00000273179, TMEM129, NELFA, ENSG00000250986, MAN2B2, RNA5SP155, ENSG00000288940, ARAP2, WDR19, ENSG00000249207, LIMCH1, POLR2B, SULT1B1, FAM47E, FRAS1, TMEM150C, NKX6-1, ARHGAP24, CISD2, SLC9B2, LEF1,
ENSG00000288913, CAMK2D, PRDM5, FGF2, NUDT6, ENSG00000248394, NDUFC1, NAA15, LSM6, ARHGAP10, RFPL4AP4, GATB, GUCY1A1, RAPGEF2, KLHL2, SPOCK3, AGA, SLC25A4, SORBS2, MTRR, FASTKD3, GUSBP1, DNAJC21, LIFR, LIFR-AS1,
MIR3650, NNT, ENSG00000248092, MRPS30-DT, CCNO, ENSG00000248727, ENSG00000269961, IQGAP2, POLR3G, MBLAC2, NR2F1, AC020900.1, NUDT12, ENSG00000272523, ENSG00000289260, PJA2, REEP5, TRIM36, ZNF608, AC011416.3, ENSG00000249421, SEPTIN8, AC026691.1, KLHL3, CDC25C,
SIL1, SNHG4, RPL36P11, PCDHGC3, MIR145, DCTN4, GALNT10, CNOT8, NPM1, CPLX2, UNC5A, ENSG00000246334, N4BP3, ZNF879, AC008443.9, AL445309.1, ECI2, ECI2-DT, AL136309.4, TFAP2A-AS2, LNC-LBCS, ALDH5A1, LINC02980, H3C1, ENSG00000289117,
BTN3A2, POLR1H, POLR1HASP, ENSG00000278773, TRIM39, HCG18, ENSG00000270604, RPP21, ATAT1, NFKBIL1, ATP6V1G2, ATP6V1G2-DDX39B, GPANK1, LINC03219, ENSG00000289559, HCG25, ENSG00000289975, TEAD3, FKBP5, ARMC12, ENSG00000232909, BTBD9, MDFI, TRERF1, SRF,
ENSG00000231881, SLC29A1, DRC5, ENSG00000270761, CRISP3, CILK1, ELOVL5, ENSG00000231441, CGAS, MTO1, TBX18, FBXL4, POPDC3, FYN, DSE, ARHGAP18, L3MBTL3, STX11, RAB32, RAET1K, AL450344.3, AL355297.2, MIR4466, SYNJ2, EZR,
LPAL2, AGPAT4, AL590302.1, MPC1, ENSG00000261420, RPS6KA2, MIR3939, Z94721.1, GET4, TTYH3, MIR589, AC006483.2, CCZ1B, CRPPA, ANKMY2, LOC101927609, AHR, ENSG00000283321, FAM221A, AC006026.3, PALS2, SPMIP4, HOTAIRM1, ENSG00000276528, HOXA-AS3,
ENSG00000278020, CPVL, MINDY4, RP9, MATCAP2, ENSG00000231916, BLVRA, URGCP, URGCP-MRPS24, SNHG15, SNORA9, ERV3-1, ZNF92, TPST1, AUTS2, LAT2, GNG11, ENSG00000231170, SMURF1, LOC105375423, PCOLCE-AS1, SERPINE1, KMT2E, ENSG00000239569, PIK3CG,
LOC128031837, ENSG00000288640, MET, CAPZA2, ENSG00000004866, ST7-OT4, ENSG00000277583, ST7-AS1, ENSG00000273596, ENSG00000288635, TMEM229A, AC006148.1, ENSG00000289434, PRRT4, IRF5, TSPAN33, LOC105375501, ENSG00000290319, COPG2, AC234644.2, AC015987.1, ZC3HAV1L, TBXAS1, KDM7A, KDM7A-DT,
CASP2, ENSG00000231840, ZNF786, ZNF746, GIMAP5, PAXIP1, PAXIP1-DT, LOC105375610, LOC105375614, SOX7-AS1, XKR6, AC069185.1, ENTPD4, ENSG00000253390, SDAD1P1, BNIP3L, DUSP4, GSR, TTI2, SNORD13, ZNF703, TACC1, HGSNAT, LYN, ARFGEF1,
ARFGEF1-DT, SULF1, STAU2, PDP1, MIR378D2HG, CFAP418-AS1, MTERF3, ERICH5, POP1, RIDA, SLEAR, ENSG00000285982, TNFRSF11B, SACK1A, FBXO32, ENSG00000253111, ENSG00000283197, ENSG00000289050, ST3GAL1, ENSG00000261220, TRAPPC9, GPAA1, MROH1, CPSF1, AC233992.3,
AL353151.2, RCL1, INCR1, BRD10, MIR4665, AL354707.1, NFIB, PSIP1, TUBB8P1, TOPORS, TZMP1, ENSG00000288684, FANCG, TMEM8B, HINT2, SLC25A51, FXN, ENSG00000285130, KLF9, LOC101927993, ZNF169, LINC02603, RNU6-1160P, ANP32B, CORO2A,
ZNF462, UGCG, PDCL, PBX3, NUP188, DOLK, C9orf50, FIBCD1, AL445645.1, GBGT1, ENSG00000285245, PPP1R26, NACC2, TRAF2, MIR4479, MRPL41, MID1, ENSG00000282840, CA5BP1, RBBP7, PHKA2, ENSG00000286724, KRABD4, UBA1, SYN1,
ELK1, ZNF182, SPACA5, GLOD5, PIM2, LINC01278, HDAC8, ENSG00000285547, LL0XNC01-250H12.3, PABIR3, RTL8C, TXLNGY, BCORP1, SAMD11, HES4, LOC100288175, ATAD3A, MEGF6, ENSG00000270330, ENSG00000232912, MFN2, AL096840.2, SPEN, SPEN-AS1, LOC105376805,
CAMK2N1, RAP1GAP, KDM1A, E2F2, SYTL1, FGR, ATP5IF1, ENSG00000290123, AL353622.2, MECR, HDAC1, TFAP2E-AS1, INPP5B, ENSG00000273637, MACF1, PABPC4, ZFP69B-DT, ZFP69, CTPS1, ERMAP, SVBP, ZNF691, ZNF691-DT, ELOVL1, ENSG00000288772,
LOC107984948, RNU5D-1, RNU5E-6P, GPBP1L1, RPL9P12, LRRC42, MYSM1, ENSG00000283445, CACHD1, DNAJC6, ENSG00000238139, SAMD13, SELENOF, LRRC8C, LRRC8C-DT, ENSG00000271949, LRRC8D, ENSG00000272931, CNN3, PTBP2, PALMD, SLC71A1, ENSG00000288826, S1PR1, LINC01750,
RHOC, CD58, NBPF8, RNVU1-31, PEX11B, GNRHR2, CERS2, C1orf56, C2CD4D, S100A11, S100A16, PBXIP1, SCAMP3, CLK2, SYT11, LAMTOR2, TSACC, CCT3, MEF2D, NES, LOC101928264, TAGLN2, PEA15-AS1, ENSG00000259788, TADA1,
FMO4, PRDX6, CRYZL2P, FAM20B, ABL2, TOR1AIP2, LAMC2, NMNAT2, ENSG00000289581, ASPM, NEK7, PHLDA3, NAV1, IPO9, IPO9-AS1, LGR6, KDM5B, ENSG00000226330, BLACAT1, CDK18, RAB29, AC119673.1, AVPR1B, AVPR1B-DT, DYRK3,
DYRK3-AS1, TRAF3IP3, PACC1, KCTD3, RN7SKP49, ENSG00000272562, ENSG00000275406, CDC42BPA, ABCB10, SIPA1L2, PCNX2, ENSG00000251508, RPS15P2, AL355472.2, EDARADD, ZNF695, CCDC3, RSU1, LOC105376435, ARHGAP21, AL359546.1, ARHGAP12, EPC1-AS1, ENSG00000233825, SNORD3J,
PHYHIPL, SIRT1, CCAR1, SLC29A3, P4HA1, ZNF503-AS2, ENSG00000235924, AL844892.2, PANK1-AS1, FRAT1, HPS1, HPS1-AS1, ENSG00000289758, CNNM1, NDUFB8, ENSG00000255339, CCDC186, MIR2110, ENO4, MIR3663HG, MIR3663, PDZD8, RAB11FIP2, CASC2, SFXN4,
TIAL1, NSMCE4A, FAM53B, DOCK1, STK32C, PHRF1, AP006621.1, NUP98, MIR4687, FHIP1B, CNGA4, TRIM3, ENSG00000291143, SYT9-AS1, TUB, ADM, ENSG00000256206, ENSG00000254966, NAV2, ENSG00000270607, CCDC34, MPPED2, FBXO3, LINC02722, PRR5L,
IFTAP, RAG2, HSD17B12, C11orf96, CRY2, FOLH1, LINC02739, PATL1, TKFC, DDB1, SAXO4, ROM1, EML3, TAF6L, AP001160.2, CHRM1-AS1, LGALS12, DNAJC4, NRXN2, POLA2, ENSG00000285816, AP000944.6, TIGD3, ENSG00000289259, SPTBN2,
GPR152, CABP4, TBX10, FAM86C1P, ENSG00000291186, ARHGEF17, GDPD5, MAP6, EMSY-DT, AP003119.1, USP35, KCTD21, AMOTL1, CEP126, KBTBD3, ACAT1, AP002433.1, C11orf52, NCAM1, FXYD2, C2CD2L, HINFP, NECTIN1, OAF, SORL1,
SIAE, SLC37A2, DCPS, ETS1, MIR6090, ARHGAP32, BARX2, VPS26B, NCAPD3, B4GALNT3, TULP3, TSPAN9, TNFRSF1A, P3H3, LPCAT3, FAM86FP, AC092745.5, ENSG00000289909, MGST1, SPX, AC022509.3, BMAL2, ENSG00000290042, LINC02387, ENSG00000233381,
PRICKLE1, AC004466.2, ZNF641, AC090115.1, DHH-AS1, LMBR1L, SLC4A8, ACVRL1, ITGB7, ENSG00000273046, MIR3198-2, RAB5B, SUOX, ANKRD52, ATP5F1B, NAB2, COXFA4L2, DCTN2, B4GALNT1, AGAP2, MARCHF9, PPM1H, HMGA2, PAWR, GALNT4,
NUDT4, ENSG00000257252, TMCC3, HAL, ENSG00000257878, GNPTAB, NOPCHAP1, WSCD2, FAM222A, ENSG00000286220, ENSG00000290863, ATP2A2, SH2B3, MAPKAPK5, MAPKAPK5-AS1, ENSG00000292259, DDX54, RITA1, SLC8B1, SPPL3, CCDC92, ZNF664, ENSG00000274874, AC137590.2, AC131212.1,
GJB2, SKA3, MRPL57, AL159978.1, USP12, GTF3A, LNX2, LINC00365, B3GLCT, N4BP2L1, COG6, SIAH3, LCP1, ESD, EBPL, RNASEH2B, ENSG00000290856, UCHL3, ENSG00000261553, LMO7, LMO7-AS1, MYCBP2-AS1, DOCK9, CLYBL, TEX30,
ENSG00000275502, AL157762.1, ENSG00000236053, IRS2, NDRG2, DHRS1, NOP9, NFATC4, PRKD1, DTD2, ENSG00000203546, EGLN3, RN7SL1, ENSG00000289531, MAP4K5, ATL1, SAV1, ENSG00000289866, PYGL, SAMD4A, MIR4308, PSMA3, SNAPC1, PLEK2, ENSG00000258623,
RBM25, MLH3, FOS, FLVCR2, ENSG00000284959, PTPN21, FOXN3, CALM1, ENSG00000287663, LINC02321, AL135818.1, GPR68, DICER1, NIPA1, GABRB3, APBA2, LINC01852, SPTBN5, EHD4, PLA2G4E-AS1, SERF2, AC051619.6, ENSG00000259709, GTF2A2, LACTB,
EWSAT1, ENSG00000245750, CELF6, ENSG00000273025, PRMT2IP, PTPN9, TBC1D2B, SH2D7, DNAJA4, DNAJA4-DT, IL16, WHAMM, ENSG00000260608, AC024270.5, ZSCAN2, ABHD2, AC013565.3, CRTC3, RCCD1, ENSG00000258384, PCSK6, PIGQ, MCRIP2, RAB26, TBC1D24,
PRSS30P, AC108134.2, LINC01569, CARHSP1, CARHSP1-DT, EMP2, RRN3, ENSG00000260735, CEP20, LINC02175, AC145285.6, TBC1D10B, PHKG2, FUS, LPCAT2, PLEKHG4, ENKD1, C16orf86, MIR6773, SNTB2, ENSG00000279757, ENSG00000166848, SDR42E1, MBTPS1, ENSG00000260018,
CLMB, AC126696.1, SPATA2L, GLOD4, MRM3, AC090617.1, ANKFY1, ACADVL, CHD3, ALOXE3, ENSG00000263620, CTC1, ATPAF2, GID4, WSB1, NOS2, BLTP2, GIT1, ENSG00000278977, C17orf75, TMEM132E, ENSG00000267312, SLFN12L, ACACA, MIR4734,
AC006449.6, LASP1, PLXDC1, CDK12, GSDMA, LINC00910, HDAC5, CCDC43, ENSG00000279879, SCRN2, PICART1, PDK2, TOB1, TOB1-AS1, AC005920.4, C17orf67, APPBP2, ENSG00000259349, ACE, PECAM1, LRRC37A3, JPT1, NUP85, ST6GALNAC1, MIR636,
MAFG, FASN, GAPLINC, AP002478.2, OSBPL1A, ZNF521, AQP4-AS1, CDH2, DTNA, MIR4527HG, SMAD2, CTIF, LIPG, MRO, ATP8B1, ENSG00000267396, BCL2, PLPP2, ENSG00000267751, MBD3, APBA3, MATK, PIAS4, RANBP3, RANBP3-DT,
RFX2-AS1, SNAPC2, MIR4322, S1PR2, RAVER1, AC114271.1, KEAP1, ZNF627, ZNF433, ZNF442, NFIX, RFX1, AC022098.4, PRKACA, ADGRL1, SYDE1, ENSG00000289333, AC008764.7, NR2F6, SLC27A1, IFI30, NR2C2AP, ZNF14, ZNF724, SCN1B,
DMKN, THAP8, SIPA1L3, WDR87, CAPN12, ENSG00000290031, TIMM50, CEACAM1, LYPD5, NECTIN2, TRAPPC6A, DACT3, PLA2G4C-AS1, HSD17B14, ATF5, NUP62, Metazoa_SRP, GARIN5A, EMC10, AC010325.2, ZNF613, ZNF610, ZNF415, ZNF677, MBOAT7,
TSEN34, ENSG00000267265, RDH13, ISOC2, ZNF17, ZNF211, ZNF552, ZNF329, UBE2M, KLF11, SDC1, ADCY3, ENSG00000289567, AGBL5-AS1, NRBP1, FOSL2, FEZ2, EIF2AK2, C1GALT1C1L, CCDC88A, XPO1, ENSG00000289943, CNRIP1, ADD2, LINC01143,
DYSF, TET3, MTHFD2, DOK1, LOXL3, SEMA4F, HK2, MRPL19, DNAH6, LOC124900520, TGFBRAP1, UXS1, TTL, ENSG00000234997, STEAP3, LIMS2, R3HDM1, ZRANB3, SPOPL, ENSG00000228043, DPP4, AC019197.1, NOSTRIN, CDCA7, ENSG00000287149,
SESTD1, PGAP1, AC006994.2, ACADL, LANCL1, ENSG00000233143, TNS1, SP140L, GIGYF2, USP40, ILKAP, HES6, AC114730.1, LINC03100, ENSG00000291147, C20orf96, SLC4A11, CENPB, RRBP1, OVOL2, ENSG00000230400, LOC124904963, ACSS1, SNORA60, TOP1,
ZHX3, KCNK15, TOMM34, LINC01270, ENSG00000291067, VAPB, ENSG00000215440, GNAS, CTSZ, UCKL1, MIR155HG, ENSG00000156273, ENSG00000232118, ITSN1, CRYZL1, LOC124905013, RCAN1, BACE2, MIR3197, RSPH1, RSPH1-DT, SLC37A1, NDUFV3, AGPAT3, PFKL,
ENSG00000288842, COL18A1, MIR6815, ENSG00000288885, HDHD5, HDHD5-AS1, SLC25A1, UFD1-AS1, C22orf39, ZDHHC8, SCARF2, KLHL22, LOC107985532, LRP5L, GRK3, GRK3-AS1, SEZ6L, XBP1, MTFP1, SLC35E4, OSBP2, AC005005.3, ENSG00000230866, ISX, SH3BP1,
ENSG00000285304, TRIOBP, APOBEC3B, APOBEC3H, TMA7B, SLC25A17, POLR3H, RRP7A, ATXN10, GRAMD4, MIR6821, HDAC10, SETMAR, BRK1, ENSG00000228242, PLCL2, NR1D2, OXSM, STT3B, ENSG00000288926, TRANK1, DLEC1, ACVR2B-AS1, CDCP1, PFKFB4,
MST1R, AC105935.1, LINC03143, HYAL2, CISH, TEX264, LOC124906237, ALAS1, NISCH, SLMAP, ACOX2, FAM3D, THOC7, ROBO1, ABHD10, GRAMD1C, B4GALT4, PARP14, SEC22A, SEC61A1, PLCH1, C3orf80, ENSG00000260572, GOLIM4, AC069243.1,
LIPH, FGF12-AS2, MB21D2, UBXN7-AS1, ZNF718, PCGF3-AS1, NSD2, MXD4, GRPEL1, NKX3-2, MED28, MED28-DT, RBPJ, TLR6, KLHL5, UBE2K, RBM47, SRD5A3, ENSG00000288695, SLC4A4, CXCL1, PF4, STBD1, ENSG00000289515, SEPTIN11,
ENSG00000289586, RASGEF1B, ABRAXAS1, CDS1, MAPK10, C4orf36, ENSG00000284968, HERC6, METAP1, CXXC4-AS1, ARHGEF38, ENSG00000250522, CYP2U1, MCUB, PRSS12, GUSBP5, C4orf51, ENSG00000250357, MND1, CBR4, ENSG00000251445, SH3RF1, ENSG00000198948, GALNT7, HPGD,
ENSG00000251584, RNU6-1055P, F11-AS1, LPCAT1, OTULINL, LOC646012, ENSG00000248668, ITGA2, MOCS2, MOCS2-DT, CCNO-DT, ENSG00000250961, RAB3C, ELOVL7, NLN, SGTB, LOC340090, FAM169A, ENSG00000271714, WDR41, LYSMD3, ERAP1, RGMB-AS1, EPB41L4A, EPB41L4A-DT,
SEMA6A, SEMA6A-AS2, LOX, SNX24, XTBD1, EGR1, PCDHGB2, HDAC3, ENSG00000289478, PCYOX1L, ENSG00000253618, GM2A, ATOX1, SOX30, LSM11, IL12B, LCP2, ZNF346, FGFR4, MAPK9, GFPT2, GMDS, GMDS-DT, SERPINB1, MIR4645,
FARS2, LYRM4, AL031123.2, AL031123.5, NEDD9, HIVEP1, CD83, JARID2, JARID2-AS1, DTNBP1, ENSG00000289863, KDM1B, MBOAT1, ENSG00000227803, DCDC2, GMNN, GUSBP2, POM121L2, H4C11, H3C11, ZNF311, MDC1, FLOT1, ENSG00000272273, HSPA1A,
HSPA1L, PPT2, PPT2-EGFL8, LOC100507547, ENSG00000285085, B3GALT4, PFDN6, WDR46, SPDEF, EXOSC8P1, NFKBIE, GSTA4, RN7SK, PTP4A1, AL135905.1, LOC128125822, ADGRB3, OGFRL1, LINC00472, SLC17A5, CD109, BCKDHB, SNHG5, GPR63, KLHL32,
LIN28B, LIN28B-AS1, ENSG00000290011, CD24, SLC22A16, FYN-DT, TSPYL4, RSPH4A, ZUP1, GOPC, NUS1, ENSG00000289372, MCM9, AL137009.1, HEY2-AS1, TMEM200A, LINC01013, STX7, AIG1, UTRN, SAMD5, UST, MYCT1, ZDHHC14, LINC02901,
WIPI2, AIMP2, PMS2, USP42, GLCCI1, NXPH1, BZW2, LOC105375170, ITGB8-AS1, SNHG26, NUP42, LINC02981, HOXA1, HOXA10-HOXA9, ENSG00000277553, CHN2, AC004593.2, RP9P, ANLN, TRGV9, TRGV3, GLI3, ENSG00000290065, PSMA2, MRPL32,
ENSG00000256646, OGDH, TNS3, GRB10, AC099681.2, SUMF2, SBDS, SBDSP1, LIMK1, GTF2IRD2B, ENSG00000290729, CFAP69, ENSG00000289836, CYP51A1, CYP51A1-AS1, LMTK2, TAF6, CNPY4, PMS2P1, ENSG00000272752, ENSG00000290682, NAPEPLD, DUS4L, COG5, DUS4L-BCAP29,
DLD, TSPAN12, ING3, STRIP2, BPGM, DGKI, ENSG00000289438, TMEM178B, TRBV12-2, TCAF1, ENSG00000286171, RNY4, KRABD3, ENSG00000214106, NEIL2, PSD3, PPP3CC, SORBS3, PDLIM2, CHILL1, ADAM28, PPP2R2A, DCTN6, DCTN6-DT, GTF2E2
